Set: Basolateral Plasma Membrane (GO:0016323)
Species: Homo sapiens
Database: Enrichr library GO Cellular Component 2026
Set type: genes annotated to a Gene Ontology cellular component
Resource: http://www.geneontology.org/

Genes (209):
ABCA8, ABCB11, ABCC1, ABCC10, ABCC3, ABCC4, ABCC5, ABCC6, ADCY8, ADRA2A, AJAP1, ALPK2, ANK1, ANK2, ANK3, ANXA13, ANXA2, AQP1, AQP10, AQP3, AQP4, AQP7, AQP7B, AQP8, AQP9,
ATP1A1, ATP1B3, ATP2B1, ATP6V1B1, ATP7A, ATP7B, AURKA, B4GALT1, BEST1, BEST2, BSND, C5AR1, C5AR2, CA11, CA4, CADM1, CALHM1, CALHM3, CASK, CAV1, CD44, CD81, CDH17, CEACAM5, CFTR,
CHP1, CHP2, CLCN2, CLCNKB, CLDN1, CLDN19, CNNM2, CTNNB1, CXADR, DISP1, DLG1, DLG2, DLG3, DSTYK, EGFR, ENPP1, EPB41, EPCAM, ERBB2, ERBB3, ERBB4, ERBIN, EZR, FLOT1, FLOT2,
FOLR1, FRMPD2, FXYD4, GPIHBP1, HEPH, IDE, KCNC2, KCNJ10, KCNJ16, KCNJ4, KCNQ1, LDLR, LIN7A, LIN7B, LIN7C, LPO, LRP1, LRRC7, MARVELD2, MLC1, MTTP, MYO1A, MYO1D, NAIP, NDRG4,
NEDD9, NKD2, NOD1, NOD2, NUMB, PDGFB, PDPN, PDZD11, PIANP, PKD1, PLPP3, PTH1R, RAB17, RHBG, RHCG, SCRIB, SLC10A1, SLC12A2, SLC12A6, SLC13A3, SLC14A1, SLC16A1, SLC16A10, SLC16A12, SLC16A3,
SLC16A5, SLC16A6, SLC16A7, SLC16A8, SLC19A1, SLC22A1, SLC22A2, SLC22A3, SLC22A6, SLC22A7, SLC22A8, SLC22A9, SLC23A2, SLC26A1, SLC26A11, SLC26A5, SLC26A6, SLC26A7, SLC29A1, SLC29A2, SLC29A4, SLC2A1, SLC30A1, SLC31A1, SLC38A1,
SLC39A14, SLC39A5, SLC39A8, SLC3A2, SLC40A1, SLC41A1, SLC43A2, SLC43A3, SLC46A1, SLC47A1, SLC4A1, SLC4A10, SLC4A11, SLC4A2, SLC4A4, SLC4A5, SLC4A7, SLC4A9, SLC51A, SLC51B, SLC5A6, SLC6A12, SLC6A13, SLC6A6, SLC6A9,
SLC7A1, SLC7A5, SLC7A7, SLC7A8, SLC9A1, SLC9A2, SLC9A3, SLC9A4, SLCO1A2, SLCO1B1, SLCO1B3, SLCO1B3-SLCO1B7, SLCO1C1, SLCO2A1, SLCO2B1, SLCO3A1, SLCO4A1, SLCO4C1, SLCO5A1, SLCO6A1, SPEF1, STX2, STX4, TEK, TESC,
TFRC, TGFA, TGFBR3, TJP1, TLR9, TRPC4, TSHR, UMOD, VSIG1
